Organism: Homo sapiens
Source: miEAA, miRPathDB GO Biological process mature

microRNAs (1):
hsa-miR-34c-5p

microRNA set: growth plate cartilage chondrocyte differentiation
